sleeping sickness
Xenopus tropicalis, Alliance of Genome Resources disease annotations

A trypanosomiasis that results from infection by Trypanosoma brucei and gambiense, which is transmitted by the bite of an infected tsetse fly (Glossina spp). The symptoms include fever, headache, joint pain, itching, confusion, sensory disturbances, poor coordination and sleep disturbances.

Identifier: DOID:10112
Synonyms: African sleeping sickness; African trypanosomiasis; human African trypanosomiasis; Nagana
Parent terms: is a trypanosomiasis
Evidence codes: IEA electronic annotation

Associated genes (5):
- fos (FBJ murine osteosarcoma viral oncogene homolog): marker via orthology, IEA based on Fos (Rno)
- hcrt (hypocretin (orexin) neuropeptide precursor): marker via orthology, IEA based on Hcrt (Rno)
- nos2 (nitric oxide synthase 2): marker via orthology, IEA based on Nos2 (Rno)
- pigb (phosphatidylinositol glycan anchor biosynthesis class B): implicated via orthology, IEA based on GPI10 (Sce)
- pmch (pro-melanin concentrating hormone): marker via orthology, IEA based on Pmch (Rno)
